ELAVL2
Homo sapiens, miEAA, NPInter mature

microRNAs (74):
hsa-miR-1206 hsa-miR-1252-5p hsa-miR-125b-2-3p hsa-miR-127-3p hsa-miR-1279 hsa-miR-1286 hsa-miR-129-2-3p hsa-miR-1297 hsa-miR-1323 hsa-miR-139-3p hsa-miR-140-3p hsa-miR-145-3p hsa-miR-148a-3p hsa-miR-148b-3p hsa-miR-152-3p hsa-miR-155-3p hsa-miR-181a-3p hsa-miR-181b-5p hsa-miR-181c-3p hsa-miR-181d-5p hsa-miR-1825 hsa-miR-196a-3p hsa-miR-200c-3p hsa-miR-2053 hsa-miR-26a-2-3p
hsa-miR-26b-3p hsa-miR-3065-3p hsa-miR-3144-3p hsa-miR-3146 hsa-miR-3148 hsa-miR-3153 hsa-miR-3160-3p hsa-miR-323a-3p hsa-miR-340-3p hsa-miR-362-3p hsa-miR-365a-3p hsa-miR-365b-3p hsa-miR-4262 hsa-miR-4264 hsa-miR-4276 hsa-miR-4282 hsa-miR-4305 hsa-miR-4465 hsa-miR-450b-3p hsa-miR-488-3p hsa-miR-489-3p hsa-miR-495-3p hsa-miR-497-3p hsa-miR-498-5p hsa-miR-499a-3p
hsa-miR-500a-3p hsa-miR-517-5p hsa-miR-517c-3p hsa-miR-520d-3p hsa-miR-524-3p hsa-miR-541-3p hsa-miR-543 hsa-miR-548a-3p hsa-miR-548d-3p hsa-miR-548e-3p hsa-miR-548f-3p hsa-miR-548g-3p hsa-miR-548o-3p hsa-miR-548t-5p hsa-miR-548x-3p hsa-miR-550a-3p hsa-miR-569 hsa-miR-579-3p hsa-miR-624-3p hsa-miR-656-3p hsa-miR-7-1-3p hsa-miR-7-2-3p hsa-miR-802 hsa-miR-9-3p
